# RBFOX2 (RNA binding fox-1 homolog 2) (part 1 of 6)

Organism: Homo sapiens
Source: GTRD 20.06
Method: at least one ChIP-seq meta-cluster of the factor in the promoter, -1000 to +100 bp from the transcription start site

Bound genes (17649):
SMARCA4, CD99P1, LMAN1, ENSG00000255050, CERS4, MMS19, KAZALD1, LINC02259, PRPSAP2, RBM7, PDE4DIP, MTA3, UNG, ENSG00000250762, BIRC6, ZNF510, TSC22D3, USP46-DT, NCOA7, SDF2L1, STON2, PLEKHH3, MIR3936HG, CTDSP1, ENSG00000237775,
LOC124904642, DYNLT1, RPL32P3, EMSY-DT, CPNE8, ARL13B, AC147067.1, PORCN-DT, ENSG00000273066, PCNT, AC005332.1, AC135507.1, MEGF9, NNMT, GSTM2, TRNT1, PIGB, FBXO2, IRX5, ARRB2, ACLY, AC010973.2, AC073842.2, UBE2N, NUDT7,
RBMS1, FAM135A-AS1, ZNF816, AC068831.6, FAM76A, PPP1R3E, OBI1, DNAJC1, CCDC85B, SLC4A5, KBTBD8, OAZ1, MIR1237, RPL18A, SPTBN5, SLC9B2, B3GALT6, ABCF2, ESD, LOC105374655, WDR45, CYP27B1, CILP2, MBOAT1, LINC02026,
ALDH7A1, PHLPP2, SREK1, SAMMSON, MED13L, WIPF2, LOC642361, POLN, TRG-AS1, PRKCA, AAMDC, SAXO1, PLEKHA8, LAT, LOC105377134, IER5, ACACB, ZNF605, SHB, PLEKHM2, KDM7A, COMMD3-BMI1, AC008443.3, AL359915.1, SCAND3-AS1,
PNPLA2, IRF1, TPT1, IGFL4, ENSG00000235280, UBE2E2, ABCF3, USP20, ENSG00000270993, BLCAP, AC112236.2, PLEKHB2, RBM11, GPATCH3, ZNF316, ENSG00000280340, EMG1-1, RADX, SYCE3, AC092468.1, RNU5B-1, MTUS1, PIAS2, BAG5, MARK3,
ENSG00000275833, TRUB1, PPIL2, CCDC57, CCNE2, APMAP, C4orf36, ENSG00000266473, TIMM10B, DLGAP4, UQCRC1, H2BC11, TRMT2A, SULT1A2, RGP1, TUFMP1, NRAV, MICALL2, AC009570.1, ZNF174, MIR196A1, MCFD2, AC017100.1, TTC23L, NUP58,
LINC01844, SH3GL3, SUCLG2, ANKRD34A, FGF9, ACTN1, SLC39A5, PMF1, KMT2C, CD109-AS1, MIEF1, CLK3, CTPS2, MTMR9, TRIM44, TMEM101, PMP22, UTP3, NCR3LG1, AL356859.1, SNORD19B, ENSG00000282381, CCP110, AC091564.3, RAET1E-AS1,
TNNC2, EPM2AIP1, F11R, SNHG11, H2AZ2, AC254633.1, ZNF717, KLK13, WDHD1, TNFRSF10C, UBR3, F11-AS1, ZNF382, DDX39A, PSMC5, OPTN, PDCL, HSPA12A-AS1, ENSG00000279161, ENSG00000234607, AKT1S1, PTPN7, HBP1, SCAMP2, BDP1,
LINC02210, MIR483, ORC1, NEU4, MIR200CHG, TSKU-AS1, DEPDC4, MRPS27, ZNF324B, ENSG00000260669, GPR35, ENSG00000278077, OSBP, DAB1, ST3GAL4, SEMA6A, TTLL4, RAB32, MPV17L2, TTYH3, RANBP1, AL133520.1, PACSIN1, CD164L2, PGAP2,
ZNF354A, SPA17, MIR4487, ENSG00000280417, SPATA17, H4C8, KIAA0232, ENSG00000254275, GIGYF2, ANKRD24, RPS2P29, LINC00869, UBQLN1, ENSG00000235214, HCFC1, IGFBP3, RNF181, CBR1, C12orf56, MAD1L1, SMUG1, DHRS13, APP, RNA5SP440, AL353747.2,
CXCL3, C5orf22, LOC729654, SLC1A4, LINC01558, ACOT13, SUCLG1, TMEM43, ENSG00000224322, FCER1G, ENSG00000246877, MIR223HG, TIPE1, C1QL4, CENPU, SLC38A3, RNU4-1, SYNCRIPP1, ENSG00000282278, CLSPN, TTLL7, ENSG00000282836, ZSCAN20, CTSH, VMP1,
DDRGK1, TRGV5, MAPK9-DT, BBX, AACS, RBPJ, MED22, COX7A2, ENSG00000270914, FRAT1, ADM, GPN3, TSC22D1-AS1, ATPAF2, SCOC, ENSG00000279605, CLEC16A, DTX2, POGLUT3, LINC02265, ALDH1A2, ENSG00000281548, CMC2, ZBTB38, DUSP10,
UQCC4, AL645608.8, WASHC2A, PPARGC1B, NAGPA, TNK2, AC074029.3, ANGEL1, RNU6-728P, SLC22A23, C9orf40, CCDC186, PIP5K1C, PRMT2IP, MOCOS, MGST1, AC012313.9, ZNF688, VOPP1, METTL1, CKAP4, GMDS-DT, OTUB1, COX18, ENSG00000250999,
TNFSF13, ENSG00000215464, ZNF576, SRGAP2, PHF13, HARS1, SENP3, ADCK5, SDE2, SLC35F2, LINC01287, MBD3, RPS4X, FAM66C, RNU4-2, LINC01271, ENSG00000270177, NUDT15, LTAP1, ZFX-AS1, GDPD5, ENSG00000276991, MYG1, ENSG00000254067, RAB30-DT,
ELP3, ZNF213-AS1, ST20, ENSG00000226944, LRR1, AL161669.1, ENTR1, AL450992.1, FAM120B, SLC7A6OS, ENSG00000258790, ENSG00000267321, ENSG00000279126, LEF1, AP001432.1, SPAST, AC008764.6, ARL4A, AMN, NUP214, CZIB-DT, PHF19, SMG5, CLDND1, HES6,
ENSG00000279246, ENSG00000271711, ABI1, FARSA, STX17, CAPN10, SEH1L, AL139286.2, EAF1, UBL7, NIPSNAP1, FLJ13224, ENSG00000169093, TRIM61, PHYHIP, SERTAD1, RFX5-AS1, WRAP73, ERVK3-1, ENSG00000260000, CCDC91, LRP5, ENSG00000280040, RPS2P32, ADD3,
ENSG00000124224, PTCH1, GLI1, TWF2, PDZD9, MED14, TBC1D23, LINC00240, ENSG00000280143, LOC646548, AC087276.2, ANKRD36, MYBPHL, TCF12, QRICH2, RNF14, ITGB8, ZNHIT3, C11orf91, ENSG00000180189, FBXO33, ECH1, TTLL12, ENSG00000225850, SNORD84,
KIFC1, ENSG00000273796, LOC102723324, TANC1, DDC, MIR99AHG, MMP25, NRSN2, LINC01692, ATP6V0D1, AC017083.1, SCAND1, CCDC14, INTS3, FAM162A, EDF1, MED12, WWTR1-AS1, USP47, AC116351.2, RPL23AP7, NIPSNAP3A, RELN, ABHD17A, IFT22,
SLC29A3, TRAPPC10, ENSG00000237854, CLDN7, SNRPC, ENSG00000236153, PRXL2A, GJC3, RELL2, ENSG00000268889, FRA10AC1, ADPRHL1, PROSER3, KDM1A, ENSG00000188002, RCE1, USP15, MYDGF, BEST3, CBY1, MAGEA8, AC084082.1, TRIM25, LRRC37A16P, WDR3,
C12orf57, HERPUD1, DNAAF6, AMN1, DPF1, ZNF175, CUL4B, PIWIL4-AS1, AL157888.1, CDCA5, RUVBL2, ENSG00000242797, ZDHHC7, ARHGAP29, ENSG00000273084, AL138885.2, PPP1R35, ZMAT2, CNOT3, GHET1, AC093752.2, HGFAC, DYRK3, ENSG00000180385, ENSG00000278200,
DDR2, DAPK2, MEF2D, KBTBD4, COPS7A, ABCC6, SH3BGRL2, PDCD10, CLCF1, VHL, HMBOX1, ENSG00000282827, ENSG00000261427, CISD3, CMTM6, ENSG00000235636, MCOLN1, RIC8A, AC010735.2, RAPGEFL1, TUBGCP3, ERCC6L2, AC022146.2, SACM1L, ENSG00000250536,
ENSG00000245281, ZNF337-AS1, BLTP3A, ENSG00000280023, LOC105372738, RNF26, AL359878.1, ENC1, ENSG00000226912, MRPL15, SNORD43, NEURL2, AC116021.1, FOXA1, ENSG00000253917, PSMD5, AC002456.1, KATNIP, COMMD7, SLC17A9, PACRGL, TMEM221, ENSG00000278986, NFATC3, ENSG00000232298,
CLASRP, ZNF271P, ZNF79, IZUMO4, CLTCL1, AC127496.5, HYAL1, ZC3H3, ARID4A, ACOT2, ENSG00000254483, TRDMT1, HNRNPD, ENSG00000232756, ITFG2, LGALS3, SLX4IP, SLC22A5, RNF103-CHMP3, AC093249.2, PPP3CA, PLBD2, ENSG00000279446, SLC16A6, LOC101927702,
GAA, MRPL40, ENSG00000224448, SPTAN1, COQ8B, SEPTIN11, SNORA33, DNAJA2, ODC1, KRTCAP3, LETMD1, WDR44, ENSG00000238045, ZNF185, PPP1R3F, RNU1-88P, SF3B6, ANO6, SRP14P5, RBM4, UBA3, OAT, MYLIP, UBE2Z, PDK3,
MARCHF3, SF1, SERPINA7, AL109811.4, DNAAF10, CUTA, JAK1, BAAT, RRM2B, KCNK1, AC022007.1, HPN, HJURP, DDX56, ENSG00000279117, SETMAR, VCPIP1, CLP1, FST, ARMC8, CHRD, TWSG1-DT, AP1M1, IL23A, EPB41L4B,
TMEM41B, RAP2C, TMEM167A, MYPOP, TOGARAM1, CTDSPL, C11orf96, THUMPD3, SNORA7A, FBLN7, ANAPC2, ENSG00000255568, DPY19L1, MMADHC-DT, SPIN2B, SLC2A8, AC092295.1, KDM4C, ZNF621, MYO1B, AP003119.3, SARDH, AC064801.1, IGF2, REEP4,
LRFN2, LINC01132, IQCB1, TNKS2-DT, NRIP3, PKLR, PCF11, KCNJ8, SMG6, LINC02307, PRKCE, GALNT7-DT, DNAI7, MIR6090, TMEM253, ALDH3A2, SRSF10, EN1, TMEM97, RNVU1-31, SYK, TDG, MLXIPL, AC097358.2, LINC02983,
AL023881.1, SUN2, SUOX, ARHGEF17, ENSG00000237799, AL031963.1, CLPB, TCTN2, TUSC3, AL121906.1, DCP2, PPHLN1, MSL1, C19orf44, SPPL2A, ZNF593, IDUA, ENSG00000196295, SLC2A14, CD47, EPB41L5, DZIP1, THAP3, MIOX, ENSG00000267827,
APOBEC3C, MAP2K3, GTF2E1, RNASE11, PRDX1, ZNF841, LZIC, SLC12A2-DT, ENSG00000274760, BMPR1A, ENSG00000279164, ZNF575, ENSG00000244649, MORC3, ENSG00000256825, CAAP1, LINC01756, SETD3, RNU6-431P, AL138762.1, ZFTRAF1, TENT4B, IP6K2, MTCH2, TMEM198,
CYLD, FBXO24, PRKAA2, PSTK, SLC23A1, ULK4, GAMT, NME6, RBIS, NSD3, RAD18, SRSF9, ATPSCKMT, SIPA1L1, ENSG00000262633, RGPD8, EMC8, TM9SF1, RAB29, RHOD, MIR2113HG, ZNF19, LIMS1, GPRC5C, NGLY1,
ZNF780A, MYCBP2-AS1, KDM4D, ZNF230-DT, ZWINT, REPIN1, LINC01909, ZNF443, AC025262.1, MPP3, RETREG2, ARSK, ENSG00000229988, SLC37A1, CYB5R1, LSM11, WDR19, FPGS, FBN1-DT, RNU7-143P, ABCC5, STAM2, CRKL, TTC14, ENSG00000271581,
NBDY, GABPA, CBLN3, MRPL27, TIRAP, GEMIN2, AL160408.2, CAB39L, LINC02593, PRR15, ESYT2, PRECSIT, TOX3, MYO9A, RFFL, MFF-DT, ZNF677, DENND1B, ENSG00000232874, LRPAP1, AC010997.2, ENSG00000242531, GNG5B, POGK, AC018553.2,
TRAM2-AS1, AC090360.1, ENSG00000254363, CYB5D2, RAB3A, TXNDC15, NIP7, EDC4, ENSG00000226744, ENSG00000236017, STX18, DOCK7-DT, NFYC, RUBCN, PPM1J, HSPA2, DAPK1, CRIP1, MGST2, SNORD12, RPS27, KPNA2, LEMD3, MRPL42, FAM157A,
ENSG00000205976, MIR22HG, CCDC137, MAP2K6, COMMD4, INPPL1, LACC1, SH2D2A, ENSG00000249996, AL050403.2, AL121906.2, ENSG00000267322, SUB1, ZNF843, ITK, ATF7IP, ENSG00000260274, ENSG00000276058, TMPRSS4, BCL2L13, PTGES3, AL137802.2, AL021878.2, AC007637.1, DDX5,
ATP6AP2, ENSG00000261067, ENSG00000258168, PCBD2, SH3BGRL3, PHTF2, DNAJC5B, SNRNP200, NFXL1, IAH1, COXFA4, ENSG00000267173, SNORD102, ANKLE1, HOXA1, RARG, MAPKBP1, PPP1CB, AP5M1, ENSG00000176124, H2BC6, GRM8, ING4, ENSG00000132204, CCDC112,
CDCA2, URI1, APBA2, MIR4522, IKZF5, ENSG00000229582, MLYCD, ENSG00000225981, ENSG00000158747, PWP2, LOC124903037, TNFAIP3, DMC1, AL031186.1, CAP1P2, PHRF1, SNORD37, MIR616, SSU72-AS1, OTUD6B-AS1, FITM2, ZNF425, GAB3, COPS9, TTC23L-AS1,
NUDT16, ARHGEF18, SNORD15B, TMEM165, CRAT, HOXB5, LINC02590, BCAR3, METTL8, NAGPA-AS1, MIR6089, KCTD5, NEK5, TMEM38A, MIR3131, SPRY1, RABL6, IMP3, NDUFA3, CSNK1A1P1, MT-RNR1, SUGT1-DT, ENSG00000279576, SMC5, HNRNPL,
XPNPEP3, ADGRV1, USP12, MRAS, MIR762HG, SF3A3, SPATS2, AC127496.6, GFI1, TMX4, ENSG00000227175, SMIM15, TMEM91, ENSG00000237846, ENSG00000233098, ETNK2, ANGEL2, AC138393.3, POLH, NIBAN1, NAXD, PCNX4-DT, ENSG00000225914, SENP6, HIBADH,
MELK, AC105137.2, LRIF1, CLN6, COCH, REEP2, ZNF749, KLF13, MLF1-DT, ENSG00000227775, SEPTIN1, AL118558.3, TADA1, BCAS2, LOC124904411, SIK2, AC005154.3, LPCAT1, ALG10B, LINC00933, TEAD3, AC004233.1, IL5, CLDN6, CCNYL2,
MTHFD1, PPT2, PRKD2, ENSG00000272145, CFAP184, VTRNA1-2, RASSF3-AS1, LIMA1, LRRK1, SMAD1, GON7, ENSG00000235790, UBE2M, RBM20, GOLGA2, IFI27L1, MTARC2, PAK1, EIF2AK1, H2AC15, ENSG00000262304, AC010198.1, IBTK, RNU6-1238P, FBXO17,
IL12A-AS1, PDPK1, ULBP1, SFXN5, DNAH8, WBP4, TSFM, TMEM128, SALL2, PIK3C2A, ENSG00000214289, CFAP68, SETD4, ALDH1B1, MCTP2, ACADM, NINJ2-AS1, WDR4, LNP1, ACVRL1, AP005262.2, DIP2A, ACSF3, LOC124903852, CWC25,
RBBP7, SPAG1, GNPNAT1, ZNF385A, SH2B2, NAA25, TUSC2, KCTD18, ACVR2B, DYNLRB1, GTF2H5, ANKLE2, PLSCR1, IL10RA, PLPP5, AC005785.1, EVC, AC079949.2, C19orf38, KEL, GLTC1, LINC00839, FSCN1, FBXO32, SERPIND1,
PNPO, HTR5A, YES1, VAT1, TCP11L1, LOC100289230, BRCC3, TCEAL1, ENSG00000258529, KIAA1958, RNU6-745P, TNFRSF14, AFAP1L1, ARMC9, ENSG00000267340, KHNYN, ENSG00000269469, SNX27, CYFIP1, LINC02363, TRGV5P, ENSG00000217801, LTBP4, ENSG00000261691, VTRNA2-1,
ALG9, PCTP, GSTM3, STX4, AP001469.2, NOL8, CNOT8, PISD, DBN1, MROCKI, BORCS7, SNX12, TSPAN6, FRRS1, TSC2, ZNF248, ZCCHC9, EXOSC1, FAM171A2, PHKB, FNBP4, ABCC11, UBA7, QDPR, ENSG00000270775,
FAM76B, ADAMTS10, DLL3, DNAJB1, GALNT4, MIR6865, PEPD, BLTP3B, DPY19L3-DT, AC040914.1, ENSG00000279382, NABP2, NDFIP1, TMEM268, H2AC16, GATA6, CNNM2, ZNF45, RRAS, ENSG00000277599, PLPPR2, AC034198.2, AC079305.3, ARRDC3-AS1, KCTD9,
SOBP, PRR25, GLT8D2, XIST, ENSG00000273472, LAPTM4A, ATP10D, LITAF, AC004908.2, IFT25, ENSG00000279473, LTO1, GOLPH3, CDS2, MPZ, ENSG00000282995, PFDN5, NDST2, JRK, MAPK8, CAGE1, NAA35, AC069287.2, SRR, MLF1,
SUPT16H, CRY1, KRT19, TBL3, NUBPL, HROB, PANO1, SGCE, MIR3665, C1orf50, SEC61G-DT, PRKAB2, TTI1, RPL17P41, CRBN, HP, SLC27A4, RBM25, RAB2B, C10orf88, ISLR2, AC133552.5, RAMAC, RHBDD3, ADAMTS16,
EGFL7, INTS15, KLC4, ENSG00000115239, SKA2, NUP62CL, ENSG00000182912, E2F4, PHIP, DNPH1, EREG, RPL26P33, TSSK3, CDADC1, SF3A2, ZNF596, MIR4531, LCMT1-AS1, GDF7, CDKN2C, BRSK1, ENSG00000259755, SUGT1P4-STRA6LP, ENSG00000276805, ZNF791,
PRPF31, ENSG00000237265, TRMT2B, FHIP2A, STIM2, AC008622.2, ERBB3, NBPF19, C2orf76, ENSG00000279824, SNORD22, RPL36AL, CDH13-AS2, ZNF281, G3BP2, CCNY, LOC101929566, SGMS2, SIK3, DUSP4, ZNF746, ENSG00000213543, ZBTB11, SIGIRR, ENSG00000279066,
NOP9, ACY3, COG4, ENSG00000255679, COPG2, AP001893.3, C17orf114, ZFTA, RPP30, CLDN3, PCYOX1, GTF2IRD1P1, MICOS10-DT, PPP1R3D, ABCB7, RNF215, NADSYN1, RN7SL621P, U62317.2, PHLDA3, F8, AC073046.1, MIR375, PHF14, CCDC88C,
ZBTB8A, ENSG00000203546, RNU4-18P, ENSG00000263917, AL662844.4, ACTB, LINC01962, CRABP2, TRBV14, YIPF5, PLSCR2, ABITRAM, ENSG00000203709, RALGPS1, RAP1GAP2, AC087521.1, RNU5D-1, CLCN5, COX11, PLA2G6, KCNH1, FHL3, OGFOD2, AARS1, KLRG1,
CDC5L, ZNF493, THTPA, TNFRSF1B, SKP2, IPO9-AS1, SUGT1P3, AMPD2, H2AC20, COPS5P2, ZNF573, P2RY11, ITPR1, AP001619.1, SLIRP-OT1, DR1, EP300, GART, KCTD15, PPP1R16A, LPAR5, STAP2, KCNJ2, LINC03065, TDRD7,
DCAF4, ALG13, RPS6KA3, REEP3, TXLNG, PDE4D-AS1, ZNF44, ENSG00000186301, ZNF283, ENSG00000233255, ENSG00000243024, DCLK1, SLC35A2, AC108751.4, PLEKHA2, AKAP11, ZNF833P, EXD1, URGCP-MRPS24, AL033528.2, NFATC1, ITPKC, NDUFB10, MIR6797, MELTF,
IL17B, AC019103.1, MIR6077, CHD7, RHEBL1, AC025754.1, ENSG00000260213, BCDIN3D-AS1, LMAN2, MYL5, PIK3CG, AFF1, ABCC1, SLC3A2, DOCK2, AASDHPPT, ENSG00000243193, ZNF286B, ENSG00000273596, CARS2, ENSG00000176912, CREB3L3, LIAT1, C3orf18, CHFR,
MAD2L2, CEACAM1, ATP2A1, MIR6807, RIPK4, USP2-AS1, TNFSF13B, ADAMTSL4, HLA-B, GRPEL2, AC004771.4, CLSTN3, DEUP1, FOXO1B, DHRS1, MRPL36, PDE7B-AS1, GNA11, UBB, RRP7A, TARBP1, CBLL1-AS1, ENSG00000270344, ENSG00000237361, LCMT1,
PNPLA3, TJP1, RBM19, CRCP, MKRN1, LINC02985, RN7SKP210, TMEM35B, TMED7-TICAM2, G6PC3, SPC24, MAP3K9-DT, HYI, PARG, AL645924.1, AC034102.4, C4BPB, LGR4-AS1, EXOC6B, ENSG00000166272, ABO, ZNF436-AS1, PNKD, AC015908.4, NBEAL2,
VSIG10, ENSG00000276530, ZNF800, PSMA5, TMEM185B, VIT, CUL1, LOC105372295, UBE2K, MAP2K2, EP400P1, PKN1, GNL1, SIGMAR1, EI24, WDR86, APOBR, LOC101927259, HSD11B1, CIC, ENSG00000256742, ENSG00000277119, PAPOLG, NUDT4, HIP1R,
THAP4, EIF3B, CA2, SEC61G, ATPAF1, UHRF1, MRPL22, EXOC4, MCEE, ATF2, LINC01285, TIMM21, CCDC125, CARMIL1, ALDH1A1, ATP2C1, MIR7-3, RNY1P6, TAF13, LRRC37A7P, NUP155, CHMP4B, MCRIP2, CERT1, TIGD7,
SLC25A25, TMEM170A, C3orf52, SNORD46, CNOT6, ZNF850-DT, ENSG00000269749, RNF224, CDC25B, MAP1LC3B2, CFI, AC007834.1, GRHPR, ENSG00000260537, SCN1B, AKR1B1, HSPA13, ARHGAP18, H2AX, HIGD2A, COX16, EVI5L, ENSG00000246334, CCDC13-AS2, ENSG00000188223,
FCHSD2, IER5L, ARPC4-TTLL3, NMU, PA2G4, THOC1, EVC2, NDRG1, ENSG00000273151, LOC101927993, LOC107984948, SAP30L-AS1, AC004825.2, ENSG00000253582, C17orf58, CEACAM16-AS1, ENSG00000261471, SLC25A43, ENSG00000268750, FTCDNL1, POP5, ECD, MAP7D1, CLCNKB, FAM187A,
Z94721.1, MIR4309, AC087289.5, PANX1, PDF, TSLIG2, ZNF682, ETS2, NEK8, EGF, COX19, AC026124.2, ENSG00000242162, SQLE-DT, VPS26A, POTEE, GTF2F1, RPS10, ATR, LSM8, KLHL9, FUCA2, ZBED1, APBB1, C11orf52,
NEK6, TRAPPC3, RUSC2, HAUS1, NFATC2IP, L3MBTL3, TMEM201, PIGH, MZT1, ENSG00000259171, LINC01972, WDR43, CXXC4, CXXC1, MIR5587, PPARGC1A, COPB1, LMCD1, TAFA2, RANBP9, BPIFB2, CDK1, AC016773.1, EIF3J, AC098934.4,
ENSG00000175170, EBF3, BGLAP, TARS2, TLCD4, ARHGDIB, ENSG00000272896, VPS33B, ENSG00000205794, MAST4, ENSG00000182057, DDX42, EHBP1-AS1, AC024267.6, SRSF5, DDX17, SUCLA2-AS1, CCDC34, BCKDK, ENSG00000270332, IPO4, DDX3X, NCOA1, RNF40, RPL13P5,
ENSG00000223745, LIMD2, HDAC7, TEF, TMBIM4, ZNF30, HAUS3, CCDC191, YBX3, NUTM2B-AS1, ENSG00000225975, TNRC18, PHTF1, KDM7A-DT, ENSG00000248278, ENSG00000257355, NOMO3, PDHX, GTF2H3, SEPSECS, TMEM17, VEGFA, PCED1A, KRIT1, KCTD21,
ENSG00000252139, ENSG00000251298, BPNT1, ASF1B, LINC02863, DAO, PPIL4, UQCRB, FGF22, TMEM208, AC079790.1, AP000892.1, ARMCX3, RANGRF, PARP10, EMC4, ENSG00000256276, MIR4777, PTPN23, SREBF2, TNFRSF21, LINC00506, KCTD14, LINC02154, AKAP13,
COL2A1, RABEPK, DDHD1, ZC3H13, MAPK7, MAP1A, ELK1, ENSG00000230337, ZNF614, SHROOM1, NHLRC4, R3HDM4, BRMS1L, PPP1R11, RERE, TPPP3, MTFR2, ENSG00000279852, POMGNT2, RNF216, ENSG00000271741, ZNF497, CTNNB1, ALDH5A1, RPGRIP1L,
AC025031.4, SPEG, COL6A4P1, AF129408.1, AKAP9, MAOA, ENSG00000253819, GLB1L3, NR5A2, SLC38A6, DBT, SURF4, RACK1, TOLLIP-DT, RAG1, FAM157D, ECI2, DPAGT1, CDCA7, ENSG00000227758, ENSG00000241353, ZNF326, AC136475.5, HCG25, CAMK2B,
ATMIN, ENSG00000212127, PKD2, SYMPK, SPMIP4, STXBP1, ENSG00000171570, AL596087.3, TEP1, MIER1, CRNKL1, SPRYD4, GIPC1, IPO13, TARS1, ENSG00000280607, LDLRAP1, ENSG00000264630, GRB7, CCL15, AL132711.1, PLAUR, ZNF397, AP003306.2, EXOC8,
FBXL13, NOL10, TMEM59, ZNF615, MIER2, EIF2A, BIRC2, SLC13A5, PARP9, ENSG00000261645, PKNOX1, TBK1, HSF5, HNF1B, ANKRD23, AL139393.2, NKIRAS1, UBE2D3, NAA60, C6orf120, CORO2B, TARDBP, ZBTB7A, SGTB, GATA4,
YDJC, HACL1, SLC66A1, POLR1G, CCDC28A, NCAPH, HSPA9, G3BP1, GNA12, TPD52L1, ENSG00000233547, ENSG00000280367, VLDLR, MTHFD2L, SLC61A1, SEPHS1, STAG1, WWC1, ENSG00000246263, BCAN, ENSG00000251015, PLXNC1, C5orf15, ENSG00000280778, MMD,
PRPF40B, SLC31A2, HSF4, BAIAP3, OXNAD1, AL022157.1, ENSG00000267191, KLK1, UBALD2, TMED7, AL592071.1, EMG1, TRIM45, PRPF40A, RECQL5, ENSG00000259060, AC133550.3, HMGA2, HOXB-AS1, RAE1, ARFGEF2, AC015912.3, AC012531.1, LYRM9, LRCH1,
NCBP2, TUFT1, SLC39A13-AS1, ENSG00000254427, NLGN3, SNRPD3, ENSG00000277986, TMEM263-DT, GKAP1, CDAN1, ZFP69, NDUFV2, ENSG00000279132, PLPP1, ZNF655, MED18, CDC23, ENSG00000250535, FRMD5, CAPZA1, ENSG00000261514, POLR1HASP, SCNN1D, LINC01436, UBE2L5,
HBA1, AL139412.1, IDH3B, F10, TRIM65, ARAP1, NAA20, INAFM1, CHAF1A, CASC3, KIF20A, LINC02476, ZNF600, TRNAU1AP, NAA40, AGTPBP1, STAG1-DT, HNRNPLL, ENSG00000263212, MMP11, ACHE, SLC25A45, RAB31, PLTP, MIR6775,
ENSG00000141858, VTI1A, PRPSAP1, LOC100996660, MYO18A, CARD8, TXNRD3, TIMM10, AP001458.1, EHD3, ATF7IP2, ENSG00000279422, AC110769.2, PCED1B, DIXDC1, MINDY1, ENSG00000120341, ATP5F1B, PRKD3, BCL9, PHLDB2, MANEA-DT, CMIP, TBCEL, FKRP,
CFAP54, TTC16, CLIP1, PRR5-ARHGAP8, AC254629.1, SPDL1, SPINDOC, APPL1, KCNJ14, TRMT6, EFCAB7, ENSG00000256100, MAN1B1, SRRM1, Z99572.1, SAMD11, LINC03057, ERMAP, FAM86DP, ID3, STK11IP, ETV2, FLII, SPRY4, MIR4497,
ENSG00000224897, PSMA7, PSENEN, NUP205, TEX30, SNX22, PYCR2, ORM1, ENSG00000267532, ERO1A, ENKD1, METTL26, ENSG00000255339, RNU6-323P, OGG1, HPCAL1, NSMCE1, AL606760.2, DMXL1, PECR, TPD52, ABI2, TENT5C, FAM124B, IQANK1,
EML1, AC010487.3, AP4M1, QTRT2, TRNP1, ENSG00000230899, AKAP8, MIR4500HG, GDPD3, ZZEF1, ATP6V0B, RPL30, AP003419.2, TUBD1, PLLP, UROS, ITM2B, ENSG00000269038, RFWD3, TTC14-DT, ENSG00000257221, PRRC2C, RING1, FBXO8, ATP11C,
LY6E, MAPK9, GSDME, DNAJC10, SERPINE2, CLTA, ZFAND3, SEPTIN9-DT, CFAP44, GPAT3, MOB1B, NUDT16L1, ENSG00000247699, SGK3, AKR1C1, MILR1, ENSG00000264538, ZNF728, ARHGEF11, RPL37A-DT, ARHGEF19, TSSC4, LINC01762, PDIA5, ZNF350,
CATSPER2P1, ARNT, ENSG00000227959, MIR148A, SRCAP, CCDC28A-AS1, ALDH18A1, MVD, DIS3, POU6F1, PABIR1, AC007029.1, AC051649.1, TMEM132A, DUSP22, THNSL1, SLC16A13, ACTR6, EMC7, NT5C, STPG2, ATP6V1E2, KXD1, BAHCC1, JTB-DT,
GUF1, FAF2, SETD9, AL512598.1, PREX1, ATP6AP1-DT, TWSG1, PIH1D2, ANKHD1-DT, EZH2, TRABD-AS1, MASP2, CBX1, RNVU1-34, RNASEL, TECPR2, FAM47E-STBD1, MIR93, PHF6, TNPO1, AC132872.1, CTU1, DBNL, TYW2, BCL2L1,
CETN1, VCF2, SBNO1, MIR4515, MIR4690, NATD1, SNORD15A, LINC01816, ZNF84-DT, PPP2R5E, GJB1, UBE2T, KLF15, NBPF1, FLJ46284, LRRC59, RNF17, PDZD7, DCTN2, AL713866.1, VRTN, MKLN1, ENSG00000255198, DTWD2, ENSG00000100101,
AFG3L1P, CNP, FAAP100, AL356740.3, TGIF2-RAB5IF, PTGER3, LRP2BP, SRPRB, CCZ1B, ARHGAP32, MYCL, OSER1, MIR933, CTBP1-DT, MXD1, UBASH3B, C16orf46, LOC124900516, NADK, MGMT, C16orf86, SLC25A28, SERPINH1, AHI1-DT, RPL5,
AC118553.1, GPHRA, MPC2, RANBP2, JADE1, CSRNP1, TOE1, SEPTIN7P13, CLEC4C, MTMR2, FLCN, ATOX1, ENSG00000254973, SYCP2L, ARRB1, MND1, AC084125.1, GCLC, PPP1R12A, DECR1, PDZD11, ANAPC11, HMGA1, ENSG00000215811, SCP2,
TMEM248, TUFM, HGD, MORC2, RHEB, MIA2-AS1, MAPDA, DBF4, SNORA84, SPIN1, CNPY2, SCAMP1-AS1, SH3TC1, HS1BP3, IST1, ENSG00000248587, H3C9P, MED21, AC114489.1, TTC39C, ENSG00000237054, MSH6, ATL1, ZNF268, GRIN1,
PPDPF, PABPN1, HAPLN2, MECOM, AC010907.2, ZNF232-AS1, ENSG00000264655, AC239799.1, ENSG00000224988, TSNAX, MXD4, AC010336.2, DNASE2, MIR4769, RPL13, SEBOX, UBQLN2, SAXO5, AIMP2, ENSG00000240524, TMEM175, NPIPA1, SLC35A1, MAGED1, ARHGAP42,
ENSG00000240790, ZNF319, KCTD13, ENSG00000272057, CLNS1A, DENND1C, LOC105372146, ENSG00000226964, SNHG33, PLCH1, CCDC171, AC008735.2, HMOX1, LOC124909425, NFE2, GINS4, NUS1, RNF6, FOXO1, EIF5B, ST3GAL3, SKA3, HEATR3, AS3MT, CTDSP2,
STN1, CUL3, FCF1, ENSG00000269145, PABPC1, ZFP62, TMEM129, ENSG00000233825, CYP4V2, ENSG00000270419, DSP, ASAH1, ATP6V1C1, ATP8B2, ASCC2, COA7, ENSG00000255992, HCCS-DT, HOXC-AS2, ENSG00000278050, ZNF211, TSPAN12, DPCD, MAGEH1, LAMP1,
RRS1-DT, DNAAF3, ENSG00000197536, KLHL26, TPCN1, TEX264, ITGAL, AJUBA, EYA1, EOGT, ENSG00000260927, CPN1, DLL1, HNF4G, SYNGR3, MED31, CNTRL, LINC02453, BTN2A1, ENSG00000259700, MSRB3, ARMCX5-GPRASP2, LMOD1, OSBPL7, SESN2,
ZNF775, INPP4A, TUBB6, UTP6, ENSG00000262302, MIDEAS-AS1, SIX1, TRCR1, SPRYD7, EML2, DNAAF8, BAD, WNT10B, STMP1, ENSG00000259424, ZNF524, EIPR1, TTC17, ELAPOR2, AC242426.3, VPS26C, MIR4783, RGS14, NCBP3, RHOB,
Z99943.1, CBLC, LRRD1, C20orf96, SPIN4, AL021578.1, AL121944.1, GPALPP1, C2CD2L, DLEC1, MBD2, SERINC1, TCEAL4, ENSG00000256108, AC006157.1, FOXJ2, DDIT3, AL359182.1, ORAI1, CSTF3-DT, HIGD1A, AC125257.2, TMEM186, ENSG00000272430, ZMIZ1,
ENPP1, KDM3B, APEH, KMT2B, RSL1D1, ENSG00000270532, SNORA16A, ZNF236-DT, TSPAN17, MIR4795, CCM2L, RUSF1-DT, WDR6, DMTF1-AS1, RFC1, RASSF4, LINC03009, RIBC1, ENSG00000242440, ELF4, ARHGAP44, PPARD, ENSG00000256591, AL691482.3, ENSG00000271040,
DTX1, BPHL, ENSG00000275688, RILPL1, FBXO45, MRPS22, DCAF13, TESMIN, RPS26P22, SLC46A3, ENSG00000257800, CDK16, YBX2, RRAS2, TBC1D13, HK2-DT, RBM28, ENSG00000236869, PKD1P3, DHRS11, CNOT9, ZNF347, RHOF, STIP1, ENSG00000233480,
ENSG00000204194, SNAPC1, CPT1C, SRGN, SNRNP48, SULF1, ENSG00000272772, EIF3D, ENSG00000234350, NELFA, SAMD3, RCAN3, LINC02569, AL354919.2, LOC105372165, ENSG00000272273, ENSG00000234062, ENSG00000226330, SLC11A1, ZNF227, ENSG00000251161, PRAF2, MFSD11, NEK2, TBPL1,
EPN1, PSMG4, ZNRF2, MINCR, TNNI3, P2RX1, HIRIP3, SNU13, NOP2, CLBA1, PNLDC1, ENPP3, FAM185A, ENSG00000255234, MARCHF8, HOMEZ, PLCD3, RORA, PALM2, RUNX3, SLC25A11, ENSG00000272933, ENSG00000279696, RPA2, PKD1P4,
ENSG00000225173, DIDO1, RUSC1-AS1, UBALD1, HES2, KHSRP, NPIPB2, METTL3, PSMC2, LINC00862, RABGEF1, DLG2, ZNF529, SLC35D4, RAPGEF6, ENSG00000270412, CXXC5-AS1, ENSG00000265028, CRLF1, HCG9, RBM15, CFLAR, AL645465.1, ENSG00000258633, NRF1,
DPH7, ESF1, FAM86C2P, RNU4ATAC, ZNF652-AS1, GOSR1, BRAF, CD2BP2, HLTF-AS1, ENSG00000232380, CDC42, ENSG00000271855, ENSG00000272438, ZNF207, AC110285.5, HSD17B4, GNAS, Z93930.2, ENSG00000225398, GULP1, ENSG00000283023, VKORC1, ZNF311, MGC16275, SLC9A7,
Z82244.2, ENSG00000237206, KRABD2, SUPT5H, OLFM2, EPHA2, C14orf93, HLX, PASK, CYB5R5, LINC02352, AC010834.1, SYNCRIP, ENSG00000271938, TLE1-DT, MTMR9LP, HES4, AC005288.1, Z95114.4, ENSG00000231441, DSE, NDUFA7, UBE2Q2P13, ATXN1L, PYCR1,
HDAC1, SDHAP2, PRPF38B, SIMC1, JUP, ADAR, CBR4, C14orf119, LINC02737, PDCD2L, POLR2F, AC116025.2, ADH5, KHK, ZNF267, ENSG00000119812, ENSG00000279048, C19orf81, HELZ, KALRN, MAPKAP1, IFT74, CLCN4, ENSG00000168852, CANT1,
ANKRD42, ENSG00000272081, ENSG00000228801, COPS8-DT, ING2, SLC9B1, CSNK2B, INCA1, MIR3667HG, AC010894.3, CORO7-PAM16, PAQR3, ENO2, ECSIT, ZNF774, AC099343.2, AL160035.1, OVCA2, AC106028.2, NEK4, QTRT1, FUBP1, RTKN, DPY30, SNORA41,
CDK20, KIFC3, DMTN, UFSP2, AC144836.1, ZPLD2P, TIMM13, ACADSB, ERMARD, AL928921.1, RNU1-67P, AC096920.1, ENSG00000165121, AP002770.1, SAT1-DT, LINC00327, ZNF830, TPGS2, PLS1, AC126755.3, AC112907.3, ENSG00000266086, MORC4, LINC00886, ENSG00000225675,
ZNF654, NAA80, TMEM161B-DT, ENSG00000229140, ATG3, AC093512.1, AC026471.1, FAM131A, SETX, STAT4-AS1, MT1G, FBXO36, CHLSN, CTDSPL2, EIF1B, KBTBD11-OT1, PPP2R3C, EFNA2, ENSG00000256861, GYG2, RNU1-148P, ZNF143-AS1, UGCG, AL135960.1, CCT8,
CCDC102B, TMEM273, ZNF567, ZNF396, SIX5, ANKRD33B, PACRG, MIR25, ENSG00000186184, DDX25, SNRPA1-DT, APOO, KCNJ11, SPHK1, SUGCT, ZFAND2A, ENSG00000223635, POLD4, FAM86KP, C19orf67, SNORD4B, DAGLA, SNX29, IGSF1, ZNF107,
GGH, VWA5B2, SUPT7L, STXBP4, DCAF5, RPS18P5, SLC37A3, ENSG00000277460, H2BC8, FBRS, AMACR, LOC283683, UBE2F-SCLY, ENSG00000267265, IDH1, DHX9, RWDD4, ENSG00000237643, TJP3, RASL11B, MRPL21, PRKCQ, COPS2, NCAPD2P1, SOWAHB,
FOXO3, MAPT-IT1, AMOTL2, NUDT21, SLC35B3, ACSL1, SLCO4C1, CHMP1A, CPSF3, TSNARE1, CHAC1, FMNL3, TMEM164, CENPT, ANKRD40, ENSG00000230955, ZRSR2, EIF2AK4, MTHFSD, TMEM108, FOXN3, SNORD42A, ADAM29, ENSG00000261147, LOC105372321,
MROH8, PIGT, MEF2C-AS2, NHERF2, UBTD1, SORL1, ZNF143, BAMBI, ENSG00000264545, WDR59, UBE2A, APPBP2, ENSG00000230866, ENSG00000228283, EIF4EBP2, CCDC61, RPLP1, NOTCH3, EHHADH, FKBP7, LINC01843, CD2AP, ENSG00000257830, AC114956.3, LOC100287808,
DNM1P46, MOCS3, PATL1, MLLT1, PPP3CB, AC009061.1, SLC2A13, FAM8A1, SVIP, IQGAP1, ZNF391, PARS2, LONP2, PPIH, AP000781.1, EPHA10, RUNX2, TMEM79, SNORA71E, RAB35-AS1, ZNF213, LINC00668, CPEB2, RHAG, MYEF2,
NUP42, COX17, U2SURP-AS1, FLJ30679, ZNF697, TTC28-AS1, MX1, AC026202.3, SH3BP5, COA6, ITPRIP, CNIH1, UFM1, AC103591.3, INCENP, TMEM120A, AL445645.1, SMARCA2, RPN1, KLF2-DT, SC5D, CLDN19, ZNF432, BTBD9, TCP10L,
MIR153-1, ENSG00000283143, ANO7, GPI, PRPF38A, SLC25A51, SNAP29, ZKSCAN7, SLC2A4, ENSG00000272980, UPP1, LRRC34, AC074044.1, RADIL, LAMA5-AS1, SZRD1, PIK3CD-AS2, CABLES1, PPP1CA, ZFP14, SERPINA6, NFX1, FKTN-AS1, SYT17, ENSG00000269388,
MRPS25, ENSG00000279441, ESAM-AS1, TLCD3A, LMAN2L, CA11, ENSG00000273908, LINC02614, RALGAPA1, BCAS4, TMEM260, MCCC1, CHN1, KCNIP2, PDE11A, ZNF521, EFEMP1, EIF3G, SVIL-AS1, RAP1GAP, JUN, RNF207, MPHOSPH10, FRY, ZNF487,
CHMP5, FRG1JP, MIGA1, HIKESHI, NOVA1-DT, CCNB1IP1, ENSG00000279716, ING2-DT, HSD17B7P2, ALKBH8, GIGYF1, SLAIN1, DDX52, MIR6781, SLC44A1, PRDX5, MIR4536-1, LPAR6, NUP210, ENSG00000255145, PRMT2, AC008982.2, PDP1, AC099811.5, NSUN2,
AC138230.1, MYO1E, HOXB7, ENSG00000273270, IGF1R, ENSG00000234571, KTN1-AS1, UBA5, H2AC14, UACA, ENSG00000277444, ZNF585B, ENSG00000244573, ARMH4, PSMD1, MIR199B, TPBG, SDCBP2, CRPPA-AS1, CCDC136, AL358473.1, LTB4R2, BTBD16, TAL1, FGFR2,
C1orf105, ZMYND12, LINC01229, AL354892.2, ARFGEF3, AC015802.4, FAM222B, MPHOSPH8, PSMA3-AS1, VANGL2, PLA2G12B, KCTD10, ARK2N, UBE3A, AMDHD2, BACC1, CINP, MTURN, NSMAF, YIPF6, ENSG00000251131, AL034548.1, HSPB9, ENSG00000257135, PKIB,
C9, AC009163.7, CDH24, ENSG00000261595, ENSG00000258568, ENSG00000279306, MCHR1, NCBP2AS2, GDF11, NAALADL1, MIRLET7E, CFL1P1, CLU, CCDC88C-DT, HNRNPC, CDV3, EXOC6, ECT2, GANC, PRKD3-DT, ZNF850, SNORA8, ENSG00000274356, SNX30, ASAP1,
ERCC6L2-AS1, CCDC80, ENSG00000250496, RSF1, SNORD60, TSSK6, CDKN1A, ITM2C, THAP9-AS1, USH1G, MKNK2, MYO6, ZFP36L1, LRP10, AGA, DDX18, MZF1, ETNPPL, SYNJ2, HMGB2, CNOT12, AC022784.3, CEP295, TRIM69, NECAB3,
TMEM74B, SLA, FASTKD2, GSTCD, GLT8D1, AC027243.1, ETFB, HDAC4-AS1, MIR5188, SPTY2D1, NOM1, NAGLU, KPTN, TCF19, LOC124903629, SP100, SAR1A, ENSG00000164616, CNOT6L, TMEM11, LNC-LBCS, IFNAR2, ABTB3, EPS8L2, ENSG00000256514,
CMTR2, TUBB8P1, PARD6B, NFS1, ENSG00000254860, MIR4736, ERBB2, TONSL, TDP2, ENSG00000248996, INO80D, ZNF730, BEND7, ISM1, COPS6, LOC105373974, AC010761.4, ZNF528-AS1, NET1, RAB7A, SMARCAD1, HAPSTR1, TIMM17A, SLC26A11, STON1,
AHCY, PRKG1-AS1, MEAF6, MLST8, ZMYND11, SUSD1, LOC101929657, SNORD45C, CYP2S1, DNM2, ENSG00000271576, DOCK5, OXTR, NEDD4L, ADNP, PCOLCE2, ABCA1, CCDC77, POLI, PPP2R3A, BRSK2, SDHAF4, C18orf54, ENSG00000183514, TXNDC5
